GO term: carbon-carbon lyase activity
Species: Rattus norvegicus
Database: Gene Ontology annotations
Description: Catalysis of the cleavage of C-C bonds by other means than by hydrolysis or oxidation, or conversely adding a group to a double bond.
Identifier: GO:0016830
Parent terms: is a lyase activity
Child terms with annotated genes: carboxy-lyase activity (32); aldehyde-lyase activity (10); oxo-acid-lyase activity (6); GTP 3',8'-cyclase activity (1)
Aspect: molecular function
Evidence codes: IDA direct assay; IEA electronic annotation; ISO sequence orthology

Genes annotated directly (1):
- Hacl1 (2-hydroxyacyl-CoA lyase 1): enables, IDA PMID:10468558; IEA; ISO

Genes annotated directly: enables, IEA (9):
Apbb1ip, Csad, Ddc, Gad1, Gad2, Gadl1, Hdc, Pdxdc1, Sgpl1

Further genes annotated to more specific terms (40):
Ggcx Paics Tyw1 Pck2 Uxs1 Mocs1 Got1 Ddt Me2 Dcph1 Shmt1 Acmsd Pck1 Azin1 Shmt2 Coq4 Hmgcl Aldob Hoga1 Amd1 Aldoc Urad Echdc1 Bkgd Mvd
Npl Fahd1 Odc1 Umps Clybl Aldoart2 Pisd Mlycd Ppcdc Hmgcll1 Me1 Urod Dera Aldoa Acod1
